carbohydrate kinase activity
Bos taurus, Gene Ontology annotations

Catalysis of the transfer of a phosphate group, usually from ATP, to a carbohydrate substrate molecule.

Identifier: GO:0019200
Parent terms: is a kinase activity
Child terms with annotated genes: galactokinase activity (2); hexokinase activity (5); ketohexokinase activity (1); ribokinase activity (1); D-xylulokinase activity (1); phosphofructokinase activity (7); N-acylmannosamine kinase activity (2); D-ribulokinase activity (1); N-acetylgalactosamine kinase activity (1); N-acetylglucosamine kinase activity (1)
Aspect: molecular function
Evidence codes: IBA biological aspect of ancestor; IEA electronic annotation

Genes annotated directly (1):
- POMK (protein O-mannose kinase): enables, IEA; IBA

Further genes annotated to more specific terms (20):
- GALK2 (galactokinase 2)
- PFKM (phosphofructokinase, muscle)
- PFKFB1 (6-phosphofructo-2-kinase/fructose-2,6-biphosphatase 1)
- PFKP (phosphofructokinase, platelet)
- PFKFB3 (6-phosphofructo-2-kinase/fructose-2,6-biphosphatase 3)
- HK3 (hexokinase 3)
- GCK (glucokinase)
- HKDC1 (hexokinase domain containing 1)
- PFKFB2 (6-phosphofructo-2-kinase/fructose-2,6-biphosphatase 2)
- GNE (glucosamine (UDP-N-acetyl)-2-epimerase/N-acetylmannosamine kinase)
- XYLB (xylulokinase)
- RBKS (ribokinase)
- FGGY (FGGY carbohydrate kinase domain containing)
- NAGK (N-acetylglucosamine kinase)
- HK2 (hexokinase 2)
- PFKFB4 (6-phosphofructo-2-kinase/fructose-2,6-biphosphatase 4)
- GALK1 (galactokinase 1)
- KHK (ketohexokinase)
- HK1 (hexokinase 1)
- PFKL (phosphofructokinase, liver type)
